# LARP4 HepG2

Organism: Homo sapiens
Source: ENCODE eCLIP, as collected in the RBP Gene Set Collection v1.0
Content: genes whose RNA carries reproducible eCLIP peaks of the protein in the named cell line

Bound RNAs (1970):
COPG1 TSR3 SPHK1 RERE RPS28P7 UQCC2 RDH11 HSD17B10 MAD2L2 NUDC PSMD1 HMOX2 COXFA4 ARHGDIA TXNL4A LARGE2 ARPC2 GTPBP4 DGAT1 NDUFS5 BRD4 NDUFB7 NDUFB2 TSG101 PET100
SYVN1 LGALS1 TMED9 FARP1 NUMA1 POLR2A RPS4X COPS9 TMEM106C NDUFB6 CDIP1 UXT PSMF1 NSMF SCARB1 SRRM2 S100A6 GPN1 DAPK1 TLK1 ACTR1A XXYLT1 TPP1 OST4 AGTRAP
EPS8L2 NDUFA10 BPIFB2 ALDH4A1 PRNP SLC39A3 INO80B-WBP1 CCDC183 PABPC1 SHMT2 ATP6V0C GTF2IRD1 DCTN6 PLOD3 CNP PON2 RNASEH2A UQCR11 TF DHCR24 LRPAP1 NBL1 PRDX1 BBLN C2
SF3B6 MGST2 CDH2 MOGS AUP1 ARPC5L NSDHL SYNGR2 DOLPP1 CTDSP1 SERPING1 UICLM ATRAID IFITM2 HSPA1A TSPAN6 EPCAM PFN1 PEX19 PACSIN3 CYB5R3 FADS2 TEAD3 PSME1 GNL1
TRIM24 FRAS1 CYP2W1 TMA7 JAGN1 LINC01089 BID COX6A1 POLR2G NDUFA6 CDIPT NAA10 HINT1 DLK1 ZFAND2B ATP5F1D SLC33A2 RPL10P16 PLBD2 TMEM248 PSMD2 PLXNB1 RPUSD3 RPL34 HYPK
SRP14 RTEL1-TNFRSF6B COX5B GAS5 RPL13A RBM8A MRPL17 PPP4C HNRNPU TNRC18 TRPC4AP TMEM9 ENTPD6 CHST13 FARSA MPC2 ORM2 RNF167 PCCB SUCLG1 NEU1 TMEM132A GNB2 TNNI2 SDC1
CTSH ABCF1 CLIC1 FBXO7 NXT1 CRIP2 CAPZB FGFRL1 FAAP20 CHMP4A PLOD1 CHMP2A DCTN1 CAVIN1 ANAPC5 AKR1C2 PES1 UCKL1 TUBG1 MESD CIAO2A ANG LAMTOR1 DDIT4 BTBD2
CLU GNG5 RTKN SLC5A9 MIX23 PA2G4 C14orf119 RPL26 CTSA NOP10 C11orf98 VAPA TNFRSF12A SMLR1 NEDD8-MDP1 UQCR10 GMNN PLLP CORO7-PAM16 TMEM256-PLSCR3 MED15 NUDCD2 NDUFA9 VARS1 H1-0
ATP5MC1 PHGDH JPT2 SEC61A1 AMN CLMN GSTM4 NEDD8 FAM162A RPS10-NUDT3 EEF1D ARID3A MT1E PMF1-BGLAP DIAPH1 EPHX1 NUBP2 TRAF4 ASPSCR1 POLD4 ADRM1 SLC2A1 MAGT1 REEP5 ORMDL3
SDC4 POLD2 SEPTIN9 ADISSP RNF7 G6PC3 DGUOK PRKCSH CKS2 GANAB PEF1 RTEL1 AZGP1 PIAS4 SLC5A6 TAF15 TMEM147 PHF5A SULT1A1 DSTN MIER2 RPA3 TMEM208 TM9SF1 NME1-NME2
CLDN4 SPON2 MGST3 SAA2-SAA4 PARP1 OTUB1 RILPL1 STMN1 SUMO1 TMEM258 ATP6AP1 SLC61A1 CFAP20 ACIN1 TK1 PSENEN CD99 CALM3 PCBD1 MT1G HADHB TLN1 HPCAL1 SPATS2L SLC25A4
MIF TOMM22 TMEM214 SMIM26 DPEP1 HGS RPL38 EIF3B DKK1 CENPV RPL10 PSMD13 SLC35B2 DHRS7B PPP1R16A SLC52A2 LSM4 CD74 ARL10 TUBB3 ATP5F1B BCL9L PATZ1 S100A16 FES
S100A13 PCK2 AIG1 CTSD TTR CADM4 RBPMS ALDOA PSAP TP53INP2 TMEM59L TRAPPC2L GMDS APOB SNRNP200 OAF APOL1 GATD1-DT PSMG1 RPS24 SDF2L1 MIR4709 NDUFS4 RTN2 TXNDC5
TACO1 DCXR S100P MIDN LGALS3BP RNF187 BCKDHA ILK MID1IP1 PIM3 PSMC5 TSPAN7 NDUFA1 MRPL11 ATG9A MBOAT7 RARRES2 SLC16A3 SEC11A PACS2 SUMO2 PIGS SSC4D MAN1B1 APEH
PYURF GLB1 SERF2 RNASEH2C HSP90AA1 DDT PIH1D1 COX7C TMEM222 BCAM COMMD4 MPZL1 APOH NDUFB11 PGRMC2 TTYH1 RPL36AL MYRF PRXL2A ZDHHC18 SRM GMDS-DT SWI5 CDKN1A CTBP1
EDEM1 RPL21 FOXP4 MARK4 RPS25 PLD3 SCAND1 RPS10 CSK B2M SERPINF1 SLC25A5 TGFBI AFP EMG1 SNU13 GPX4 SH3GL1 SEMA3B RBBP7 SPR FAM174C QSOX2 CCDC57 LRRC27
APOA5 APOC2 RPL31 GSTM3 ACTN4 COX6A1P2 CLTB NT5DC2 HMGA2 RNF5 UBE2I MEA1 TAP1 TRIR SERPINA7 MCRIP2 SEMA4C RPS18P5 PPIA DNAJB11 PPIB PABPN1 CERCAM FAM171A2 PLK1
TMEM179B CNN2 AGRN DNTTIP1 CES1 CALM2 MAPK3 UBE2M COX16 ATRN ZNF511-PRAP1 PFDN1 COX7B PPP1R14B ECI1 ABHD12 PSMA2 LDLR PTPN23 AIP DPM3 MRPL54 RPL32 MGST1 CMTR1
VPS51 TKFC GPX1 EMC6 PCYOX1 AAMDC TTF1 CDK4 TGIF2-RAB5IF DCAF11 COPE CHLSN NDUFB8 RPL28 SLBP MT1F SRPRA ACAP3 SERPINH1 SRRT SARS1 RPH3AL MATN3 PMPCA SDF4
HNF1A-AS1 QPRT STUB1 SSR2 MRPL16 ITIH2 FKBP8 WFS1 PLA2G15 MRPL55 NECAB3 PLXND1 TMEM161A RRAGA YWHAH TECR LEMD2 HEXIM2 NME2 MYL12A AAMP PBXIP1 ARL2 PLTP MT2A
RAB11A MRPL41 TAFA5 TIMP1 NME4 RPS3 SF3B4 HLA-C LSM7 RPTOR KRT8 ATXN2L TFR2 MAP4 EBPL TSEN34 ERLIN1 TEX261 H2AZ2 GABARAPL2 HSPE1-MOB4 SAFB BLOC1S5-TXNDC5 ARLN PRMT1
PRAP1 NDUFB10 CDK5 VPS29 PROC LITAF MAF1 EIF1 ABHD15-AS1 HSPA8 MRPL21 ESYT1 SPP1 CENPX PTMA AP2S1 RPL26L1 LYRM4 RHOA RPS6 ATP5MC2 TMEM37 AMFR AGMAT TUFM
GNS COX5A CITED4 TRMT112 BAX LTBP3 CLSTN3 CHMP4B SERPINA6 AHSG CDK2AP1 RPS20 ROMO1 ALG1 KMT2D FDFT1 UBL5 PRDX3 SLC1A4 PMVK RPS15A SNRPA CUX1 TBCB RNF220
NUCLEOLIN TRAP1 P4HA2 SCAP SIGMAR1 PAFAH1B3 RING1 STC2 RHBDD2 ARL6IP4 EEF1B2 RBP4 HAUS4 CREB3 PRDX5 TAP2 LAMTOR2 DDX27 MPC1 JTB CERS2 MRPL18 CDK2AP2 CUTA CD59
NPC2 SSU72 TUBA1C KIF1C RPS18 PEPD VDAC1 FUOM PTGES2 SEC13 ZNHIT1 GALM RPL12 NR0B2 SLC25A6 SLIRP C19orf53 BLVRB SAA4 GAA YWHAG ASPHD1 SUPT4H1 AP1S1 DBI
RABAC1 COX8A EHD1 CHURC1 MICOS13 MGMT FTCD SELENOF FKBP1A TOM1 SPINT1 PRPF38A ST6GALNAC4 ZNF512B LIME1 ATP6V0B SDHAF2 CDC25B STX5 LAPTM4A COX14 PTBP1 EDEM2 MYL6B PAK4
CBX4 ALKBH7 GORASP2 TMEM101 FBRSL1 JPT1 ALG3 NDUFAF3 P3H1 AHNAK ARPC1B ANXA2 MPDU1 DTD1 CYSTM1 TMEM259 NEU4 TGFBR2 SQSTM1 ALKBH5 USP11 ARHGAP4 TBCA RNPS1 ASGR2
RNF208 ICAM1 SLC39A7 ARFRP1 DDX6 SRSF9 MIR6820 RPS9 SERPINA3 NDUFV1 NGDN PSMD3 RPS5 SERPINA1 GAPDH DCTPP1 PRPF8 FUCA2 PTPRU MTA2 TMEM205 PIP4P1 RPS16 GOT1 PODXL2
RPL41 CERS4 AFDN SPTSSA INS-IGF2 ZNF511 TSKU S100A10 RPS29 ENO1 PFDN6 BLOC1S4 ORM1 HNF1A FXYD6-FXYD2 COX6B1 EMILIN1 MARCKSL1 SEC24C KIAA2013 LUC7L2 LMAN2 URGCP-MRPS24 C1orf35 ANKRD11
POLR2L WDR83OS MRPL28 PSMB1 CCDC85C HSPB1 CD276 LRP1 AKR1A1 COPZ1 TARDBP KGD4 HLA-H CD151 CLUH NHP2 CCDC106 CMC2 MAMDC4 SF3B3 TST SLC39A4 ELOB SERPINA4 EIF4G1
MORF4L1 BCAP31 APOA2 TMUB1 TPI1 HEXA VARS2 RBM14-RBM4 DYNLRB1 PIN1 IDH2 ANAPC11 MACROD1 EDF1 SNRPE C1orf122 SUSD2 MRPS2 MDH1 POR CCDC9 RER1 NENF NDUFB9 ATP2B2
BCL2L12 TOMM34 SLC35F6 ZNF407 AMBP PDIA5 NSUN2 NTMT1 SELENOM DIABLO GET3 PDIA4 ABHD14A CSTB PIGU CKB ABHD16A SNHG32 SDHC PEDS1 SNRPB RRP36 SNHG29 PCSK9 CLSTN1
TRAPPC1 HINT2 NDUFC1 EIF3G DHCR7 COL18A1 MZT2A TM9SF2 RPL8 MAN2B1 MIEN1 COX17 SEM1 MRPS9 ATAD3A PPIF SNRNP25 SLC3A2 KRT18 TYMSOS AURKB GGCX TRAPPC3 DCTD FAH
PNPLA6 FKBP3 R3HDM4 CD7 ZNF219 HMGCS1 ATP5PB EXT2 ERBB2 CKLF HYOU1 TLE5 ANTKMT PSMB4 FGG SYMPK ABT1 NARF WDR5 CSDE1 SELENOP ECI2 CEMIP2 HEPACAM TNFRSF1A
CFDP1 APMAP SREBF1 CHMP3 PDLIM1 EIF3K ARL2-SNX15 TCP1 TBC1D22A PSMB2 APEX2 SLC7A5 ETFB SNF8 PSMB8 TOMM20 CHCHD5 CHST14 LY6E RBCK1 MRPS7 ESPN DBNDD2 RNASEK NSF
FKBP2 YWHAQ RPL27 METTL26 GALNT2 ATP5IF1 MRPL12 MCM7 SMIM1 TMEM98 SPAG7 RAD23A SNRPB2 HMGN1 ZNF581 COA4 SLC38A3 MTCH2 SLC2A4RG PRELID1 ATP5ME DNPEP CDK8 HMCES VAV2
MYORG AKAP1 NGRN DNPH1 SPNS1 MEN1 RUSF1 CNBP MVK H2AJ PSMA5 CBX3 NACA DPP3 MYH9 GRN LSM2 DCTN2 MTTP HNRNPH3 LAMTOR4 SERPINA11 GLMP PKIG MXD4
COX7A2 RPS7 TRIM39-RPP21 ANPEP FMC1 GID8 HNRNPM SDHA RFNG SDHAF1 PSME4 CRIM1 WBP2 ARF3 RPS14 TIMP2 RALY NAP1L1 KHK ATG4D STARD3 BLOC1S1 TCEA2 ANO10 PPP1R15A
EEF1E1 BAIAP2 DDRGK1 ARSA SUMF2 PKLR IER3IP1 WNK2 PDK2 PDXK TBX2-AS1 BCAR1 FBLN1 PSMB5 SNAPC2 PCBP1 SNHG5 EEFSEC FGFR4 RAB35 OOEP PPT1 DUT ZNF768 ZNF787
MFSD2B CRYL1 NUP160 SHKBP1 DERL1 GUSB CHPF PRC1 EXOC3L4 SERPINC1 PTPRF GNB1 C11orf24 MBNL2 STIM1 ZNF428 LIPA SND1 GPX3 PHB1 NDUFA8 SNRPC TMSB10 NAALADL1 SAP18
MPG SF3A2 CHCHD2 ACP2 TALDO1 GABARAP ADI1 CD63 UBE2O CBR1 C11orf68 STK35 SCAF4 CTDNEP1 ZNF771 B3GAT3 UQCRH DYNLL2 GTF2A2 ADPGK GPHA2 PPP1R11 SUN1 TUBB4B H2AX
SH3TC1 OBSL1 DGAT2 RPS26 RPL29 PSMD8 NDUFAF8 SPTAN1 LAD1 IPO4 WRNIP1 RNF44 TP53I13 RAB1B TRIB3 IGF2 CALU ALDH7A1 KDELR1 TMX2 SCAMP3 COL4A5 MAP2K3 VTI1B RPS27A
SEC11C NAXE APLP2 ALB PSMB7 PAM16 SNHG7 H1-10 SURF1 PSMB3 APRT AARS1 HSPA1B ABHD14A-ACY1 PSMA3 F2 VKORC1 UBA52 TFF3 AP1M2 RPS11 ZYX ATP11A FGA POLR2F
IGFBP4 TPT1 MAP7D1 CISD3 CAPNS1 MYADM RPL18 TMEM184B CFL1 FKBP4 AXIN2 NRBP1 UBE2S UQCRC2 TRAPPC5 ANKMY1 APOM DDR1 VSNL1 PDIA3 TKT NOTUM MDH2 XRCC5 ZMAT5
PTPA PIGT CHCHD1 KRT19 AFG3L2 NSFL1C DNAJC8 DPM2 UBB YWHAB MOV10 LASP1 NDUFB4 EMD HP ETV4 C3 PFKL TAPBP EAPP PPP5C HSP90B1 DTYMK CDC42EP1 SSBP1
IGSF1 ACSS2 CKLF-CMTM1 ETFA UQCRB COPS7A FLNA CENPM STOML2 ETHE1 MXRA7 ACAT2 ATP5PD TOMM7 NUDT21 LCN15 NDUFB3 VDAC2 SNRPG GFUS KCNQ1OT1 RPS2 RPL39P3 SSR4 SLC25A1
ZNF48 PPM1G MRPL38 MRPS18A CNPY2 ATN1 ARF5 KAT6A MCM4 F10 ALG8 RPS6KB2 ZNF580 MRPL20 DHRS3 SLC4A2 VCP GMPR2 ST13 POM121C RAB32 AQP11 YIF1B TMBIM6 CNIH4
STRN4 UNG TRIB1 CBX1 PFDN5 TCEAL4 ACADVL BST2 ISG20 P3H3 HYAL2 PGD FOXRED2 CIDEB MRPL52 ERGIC3 ERF HSBP1 MBD6 TIMM17A CKAP4 CREB3L2 NOMO2 NDUFS8 NPM3
GGH CYBA BEX3 ERP44 MXRA8 KEAP1 PPP1CA EIF4EBP1 POMP CYP27A1 YIPF2 PRCP VAMP8 SLC29A1 HIGD2A DYNLT1 PRKACA MICOS10-NBL1 COMMD6 NICOL1 UBALD2 ENC1 MRPL10 ITGB5 RBFOX2
NDRG2 SNX17 WBP1 CST3 TXN RNF103-CHMP3 RHOC HS6ST1 MRPS28 HSPG2 MRPL34 HDGF ANXA11 MSRB1 PRCC OAZ1 ZWINT SDF2 ANP32A MRPL15 MRPL23 RPL30 DANCR HM13 NDUFAF2
RPL35A CD9 XPO5 MAGED1 CD320 ANAPC16 TXN2 SPARC TIMM8B NDUFC2 TPST2 ENO2 GCHFR TMCO1 RNASEK-C17orf49 MED8 PDXP UPK3A TMEM120A ASNS POLR2E CAPN1 SOD1 EHMT2 RARS1
PMM1 GREB1 RPL11 DDOST RPS28 MRPS34 RAB3D NDUFB1 NAGLU ANXA5 HNRNPA2B1 FSCN3 RPL9 AURKAIP1 MED24 RRBP1 PPP2R1A VASP SLC19A1 ERAL1 PRPF19 RPL39 NINJ1 PNKD TCF20
ZFPL1 COCH TXNDC17 AK1 PEDS1-UBE2V1 SMYD5 BSG NR5A1 ENTREP3 G6PD SLC25A39 POLR2K PSMA6 BACC1 AGT MRPS18B TOLLIP ATP6V0E2 SAP30BP ATP6V1E1 FBL SKI SLC25A10 IMP3 SPCS1
CXCL16 NUTF2 ADH5 TPX2 MRPL27 B4GAT1 SNRNP70 MCM5 SEZ6L2 CTSC HNRNPA0 DDX24 CHMP1A PCGF2 SSUH2 CYB5A RPS15 PCNX3 VTN TMED1 MRPS26 LBHD1 MYL12B BZW2 TNNC1
EXOSC5 CX3CL1 TMEM109 MAP4K4 IMP4 LRRC61 PTPRK CHURC1-FNTB RPS17 ATG101 PMF1 SRP68 C4A SMARCD1 LAMP2 TWF2 UQCRQ GTPBP6 PINK1-AS AKR7A2 PKM ILF2 TOMM6 LAMP1 PSMA7
LMAN2L RPL23 TEAD4 GLDC HSP90AB1 S100A11 NOMO1 PNPLA2 PCOLCE DLGAP4 NTHL1 COMT PEBP1 RHOF TMEM256 FGB MSI2 MRPL40 GLOD4 HLA-A EIF6 APEX1 UBA1 SERINC2 PRMT5
EIF4A1 BCL7C C12orf57 MTLN FIS1 ID3 CTSL CDC34 RCC2 DNAJB1 NAA38 MTFP1 RPL35 ODC1 IL32 ATP5MG PTRHD1 TRIM28 CIAO1 AOC3 DAP TMEM250 EEF1AKMT4-ECE2 SLC22A31 PAGR1
CMIP PRRC2A RNASE4 POLR1D PDLIM2 EIF4A3 GDPD3 SEMA6B ITM2C NACC1 GSK3A THSD8 RPL36 SLC26A6 PRPF31 GPX2 ATP5MF GLT8D1 CCT3 CYB5B NDUFC2-KCTD14 ANGPTL8 MAP2K7 SELENON AKR1C3
TUBA1B SEC61B HLA-B ST6GAL1 S100A1 IFITM3 ACY1 RPL27A COL2A1 ATOX1 PIGY ENSA RPLP2 MYDGF MFGE8 MANF PTOV1 SYNJ2BP-COX16 SRPRB ASB1 SLC7A6 ZNF358 MRFAP1 VASN KXD1
GSTO1 RBIS COLGALT1 LAMTOR5 ELOF1 MDK NCSTN MRPL14 NDUFAB1 CCNI SH3BGRL3 ATP6V0E1 TRA2B YIPF3 EPHA2 DYNLL1 MED30 CLPP PKP3 ADK LAPTM4B EEF1AKMT4 DHRS2 ZNF444 TIMM13
IFRD2 AHSA1 CCNB2 LMNA SMOX FLII HSPE1 AGBL5 MRPS24 VPS25 COPS6 KLC4 MRPS16 BAG6 AKR1C1 MMP15 A1BG IGF2R NQO1 GDF15 MRPL43 NUP210 B4GALT2 UQCRC1 ZNF593
CHCHD10 HAMP DAG1 PRPF6 NDUFA7 NUCB1 CHID1 FDXR ATP5PO SSRP1 RNF181 MVD PTPRN2 H3-3B APOC1 STT3B TRAPPC4 SUPT16H BEX1 BTF3 FXN LRRC59 CALR SPRED2 EEF1G
SUN2 CNPY3 ATP1A1 RPLP1 PLEKHJ1 RXRA ATP5MF-PTCD1 APOC3 RPN2 TTC1 AGPAT3 KLHDC3 KIAA0319L CCDC167 KLC2 NSMCE1 MICU1 DAZAP1 TRIM27 FGFR3 APOE MRPL37 MT1X HCFC1R1 NAGPA
IGSF8 SERPINB6 GUCY2C-AS1 DCTN3 PDAP1 GPRC5C CARHSP1 CAMSAP3 MRPS14 NRSN2 STIP1 SNRPF INO80C POLR2J VAMP5 LY6G5B NDUFA2 EMC7 TMED3 PSMD4 SNRPD2 PGAM1 RPS12 SLC20A1 LMF2
GPKOW DMAC1 MSRB2 GLRX5 SLC7A1 POLE4 SHISA5 NDUFS3 MRPS12 BCL2L2-PABPN1 CLPTM1 ARPC3 HPD FXYD2 RNF126 MICOS10 HOOK2 LGMN MCTS2 COX7A2L CEBPA CD68 APOA1 PTMS HNRNPK
AK2 SMARCD2 ALYREF ATP6V1F IMPDH2 RPS21 PTCD1 CTNNBIP1 PARK7 GRIPAP1 SLC39A1 REEP4 PPP6R1 SERPINA5 UBL7 GSE1 TMEM14C NDUFS6 SLC25A11 EIF3L CUEDC2 VAT1 CFB ECH1 ACSF2
DYNC1H1 DNAJA1 VWA1 PHPT1 SART3 HNRNPAB EGLN3 RBX1 RPL5 PRDX4 PYCR1 UBR4 LAMA5 SENP3-EIF4A1 WDR81 ILRUN-AS1 MRPL22 ERP29 NDUFS7 DDAH2 CIB1 MYL6 RAB5C IRF2BPL CRLF1
CPE RPLP0 NDUFA11 RSKR PDE9A SET SAE1 RCC1 CKS1B RPS23 SLCO4A1 SLC39A5 GLRX MPST CNPPD1 ITIH3 STT3A ZNF331 TMEM45A PCSK1N FCGRT NECTIN2 PDIA6 SEC61G RELN
RPL14 RPN1 CPNE1 MACROH2A2 MGAT1 MIR6789 MAT2B HAGH SLC38A5 REX1BD PPP1R8 B4GALT3 ZCCHC3 QSOX1 TMEM45B GTF2H5 CCDC144NL-AS1 RPP21 PRPS1 SERPIND1 TMEM121 P4HB TMEM141 FDPS DAD1
HAX1 FOXP1 RETSAT ATP6V0D1 GSN DRG1 ABHD2 ZNRF1 MRPL51 GALK1 GPT2 GRINA PPT2 SNRPN UBE2C LAMB2 PCNA EFNA2 SNHG6 SLC27A5 POLR3K MRPL24 EPN1 RPS13 EMC1
EEF1E1-BLOC1S5 ITPKA ATP5MC3 SYS1-DBNDD2 HNRNPC LDHA MRPL33 PPT2-EGFL8 HLA-E TUBB NOB1 PLAC8 NDUFA3 SLC13A3 PTPMT1 PEMT OS9 P3H4 ATP5MJ TTYH3 PTPRA SELENOH A2M EIF2B4 AHCY
OGFR CSNK2B MZT2B PDCD10 TGFB1 EFNA1 FTL ABAT GPS1 GMPPA VWCE KLHDC2 SIVA1 NT5C EMC8 HYAL1 EBP GPI BUD23 ABCB8 RPL37A GSTK1 RPS27L SLC25A3 ZFAND2A
FBXO2 NME1 RNASET2 NCBP2AS2 PRDX6 RPL19 TMEM69 NAT14 SERPINF2 DAXX RPS19 CCT7 H2AZ1 GOT2 AP2M1 APH1A BLVRA XBP1 NDUFA13 CCDC142 PSMB6 FASTKD4 C1QBP EPHB4 STMP1
PGLS NAPA MIR4647 POLR1H FN3K RBM14 SMDT1 HACL2 TOMM5 TIMM10 FKBP9 AKR1B1 TSPAN4 CIAO2B ECHS1 GJB1 ARFGAP1 ATP5F1E AGPAT1 PLEKHB1 LINC02289 MAGEF1 SNHG19 WDR46 DBN1
HPN FKBP1B ZDHHC12 NHERF1 CEACAM1 HNRNPA3 ABHD4 CYC1 TYMS RANBP1 CDC37 PYM1 SNRPD1 ATP5PF GET4 GATB ELOVL1 PTTG1 RPL36A-HNRNPH2 IFI30 YIF1A MRPL4 ASGR1 DUSP9 ISOC2
FKBP10 NRM GADD45GIP1 HMGN2 RPL36A PRDX2 SF3B5 PHB2 CCDC47 PLA2G2A USF2 CENPA DDB1 FABP1 MRPL57 MRPS21 FMC1-LUC7L2 POLR1C ACOT7 C20orf204 HNF4A MRPL53 PIP5K1A DRAP1 DPP4
LSR ORAI1 SLX9 PRRC2C F7 LAGE3 GNAI2 MGAT4B TIMM17B SNURF SCAF1 BRI3 DDA1 TEX264 CRAT ANXA6 COX6C DUS1L SLC75A1 APOC4-APOC2 GLG1 COA3 MAZ POP7 NDUFV2
ENTPD2 MCRIP1 CCT8 SNRPD3 GHITM GPC3 ADARB1 XRCC6 SNORC GPR107 TNPO2 GUK1 PGC TIMM50 TMEM18 RAB5IF RASSF1 URM1 SKP1 SLC38A10 MAGOH CTSB TXNDC12 SMIM24 EIF5A
ATP5MK CUL7 CRIP1 MLXIPL NDUFV3 PTK7 ERH PDHA1 SLC1A5 PUF60 MRPS25 FTH1 SGSH FUS IER3 HSPA5 LSM5 TM7SF2 AP2A1 COX4I1
